HOXB-AS1 (HOXB cluster antisense RNA 1)
Homo sapiens, LncTarD

Positively regulated targets (1):
- HOXB2 (homeobox B2): Glioblastoma, ceRNA(miR-885-3p), cell proliferation(+);cell migration(+);cell invasion(+); PMID 30784279
